# regulation of muscle cell differentiation

Organism: Rattus norvegicus
Source: Gene Ontology annotations
Aspect: biological process
Evidence codes: IEA electronic annotation; ISO sequence orthology; ISS sequence or structural similarity

Any process that modulates the frequency, rate or extent of muscle cell differentiation.

Genes annotated directly (5):
- Camk1 (calcium/calmodulin-dependent protein kinase I): involved in, ISS; ISO
- Igf2 (insulin-like growth factor 2): involved in, ISS; ISO
- Megf10 (multiple EGF-like domains 10): involved in, IEA; ISO
- Myocd (myocardin): involved in, IEA
- Supt6h (SPT6 homolog, histone chaperone and transcription elongation factor): involved in, IEA; ISO

Genes annotated directly: involved in, ISO (4):
- Akirin2 (akirin 2)
- Ccnt2 (cyclin T2)
- Cdk9 (cyclin-dependent kinase 9)
- Or10j5 (olfactory receptor family 10 subfamily J member 5)

Further genes annotated to more specific terms (171):
Zfp418 Mecp2 Mir125b2 Myf6 Adrb1 Efnb2 Setd3 Notch2 Mir499a Ddx39b Edn1 Akap1 Eif5a Thra Gper1 Trim32 Pi16 Daxx Fgfr2 Plpp7 Shox2 Ccnd2 Mir19b1 Nr3c1 Mir322
Csf1r Foxp1 Atp11a Mir21 Sod2 Sirt1 Mir26a1 Rgs4 Maml1 Dkk1 Nfatc3 Mesp1 Mtor Mir322-2 Tarbp2 Ybx1 Foxo4 Prox1 Kat2a Gsk3b Bhlhe41 Hdac4 Mef2c Myod1 Myf5
Shh Lmod3 Pak1 Med28 Rbpms2 Cth Mapk14 Ankrd2 Rpl3l Msx1 Smad4 Mir1a-1 Nfatc1 Nrg1 Ezh2 Fzd7 Hey2 Frs2 Mir1 Pdcd4 Gsk3a Tmem119 Dnmt1 Ep300 Mir19a
Mir100 Eng Nfatc2 Efemp2 Trim72 Mir451a Fbxo22 Mir19b2 Pin1 Hdac5 Hamp Mir18a Mdm2 Mir145 Zeb1 Tshz3 Mamstr Rbm10 Ccn3 Zbed6 Igf1 Rcan1 Bhlha15 Piezo1 Mir34a
Mir221 Mmp14 Cav3 Kit Cyp26b1 Arrb2 Bmp2 Rgs2 Bcl2 G6pd Notch1 Wnt3a Morf4l2 Ankrd17 Mir140 Smarcd3 Enpp3 Slc25a4 Neu2 Rbm38 Xbp1 Rbm24 Akap6 Actn3 Prdm6
Ctdp1 Parp2 Mir125b1 Pdgfb Nkx2-5 Mylk3 Dmpk Tbx1 Id2 Prdm16 Yy1 Hdac9 Hopx Mir15b Prkd1 Trip10 Bdnf Hey1 Dll1 Fgf9 Bmp10 Ptbp1 Pias1 Ehmt1 Hdac3
Ereg Olfm2 Csrp3 Tomm70 Nln Ppara Sik1 Ccn4 Trpv1 Mir204 Bmp4 Myog Nek5 Smyd1 Tgfb1 Notch4 Tcf23 Tnpo2 Rbm4 Fdps Sox6

Identifier: GO:0051147
Parent terms: is a regulation of cell differentiation
Regulates: regulates muscle cell differentiation
Child terms with annotated genes: negative regulation of muscle cell differentiation (76); positive regulation of muscle cell differentiation (94); regulation of smooth muscle cell differentiation (51); regulation of striated muscle cell differentiation (115)
